Saethre-Chotzen syndrome
Homo sapiens, DISEASES (Jensen lab), knowledge channel; confidence from 1 to 5

An acrocephalosyndactylia that has material basis in a genetic mutation in the TWIST1 gene which results in premature fusion located in skull.

Identifier: DOID:14768
Synonyms: acrocephalosyndactylies, type 3; acrocephalosyndactylies, type III; acrocephalosyndactyly III; acrocephalosyndactyly type III; ACS3; ACS III
Parent terms: is a autosomal dominant disease; is a acrocephalosyndactylia

Genes annotated directly (1):
- TWIST1 (twist family bHLH transcription factor 1): confidence 5, MedlinePlus
